BH4-deficient hyperphenylalaninemia B
Xenopus laevis, Alliance of Genome Resources disease annotations

A tetrahydrobiopterin (BH4)-deficient hyperphenylalaninemia that is characterized by hyperphenylalaninemia, depletion of the neurotransmitters dopamine and serotonin, and progressive cognitive and motor deficits that has material basis in homozygous or compound heterozygous mutation in the GCH1 gene on chromosome 14q22.2.

Identifier: DOID:0112225
Synonyms: GTP cyclohydrolase 1 deficiency; GTP Cyclohydrolase I Deficiency; GTP CYCLOHYDROLASE I DEFICIENCY WITH HYPERPHENYLALANINEMIA; HPABH4B; tetrahydrobiopterin-deficient hyperphenylalaninemia B; tetrahydrobiopterin-deficient hyperphenylalaninemia due to GTP cyclohydrolase I deficiency
Parent terms: is a autosomal recessive disease; is a tetrahydrobiopterin (BH4)-deficient hyperphenylalaninemia; is a phenylketonuria
Evidence codes: IEA electronic annotation

Associated genes (2):
- gch1.L (GTP cyclohydrolase 1 L homeolog): implicated via orthology, IEA based on GCH1 (Hsa)
- gch1.S (GTP cyclohydrolase 1 S homeolog): implicated via orthology, IEA based on GCH1 (Hsa)
